# PD128689

Organism: Homo sapiens
Source: Probes & Drugs

Targets (4):
- F13A1 (coagulation factor XIII A chain): covalent; biochemical pActivity 6.55
- TGM2 (transglutaminase 2): covalent; biochemical pActivity 5.92; cellular pActivity 5.92
- TGM1 (transglutaminase 1): biochemical pActivity 5.25
- TGM3 (transglutaminase 3): covalent
